Organism: Drosophila melanogaster
Source: FlyEnrichr library GO Biological Process 2018
Set type: genes annotated to a Gene Ontology biological process

Genes (18):
Acsl CG10096 CG10097 CG12268 CG1441 CG14893 CG17560 CG17562 CG30427 CG34342 CG4020 CG4770 CG5065 CG8303 CG8306 FarO Sgp wat

Gene set: long-chain fatty-acyl-CoA metabolic process (GO:0035336)
